# GO0051603 proteolysis involved in cellular protein catabolic process

Organism: Mus musculus
Source: miEAA, miRWalk GO mature

microRNAs (1):
- mmu-miR-30e-5p
